Organism: Rattus norvegicus
Source: Wikipathways, Enrichment Map gene sets

Genes (10):
- Hsd17b3 (hydroxysteroid (17-beta) dehydrogenase 3)
- Hsd3b2 (hydroxy-delta-5-steroid dehydrogenase, 3 beta- and steroid delta-isomerase 2)
- Hsd17b4 (hydroxysteroid (17-beta) dehydrogenase 4)
- Cyp17a1 (cytochrome P450, family 17, subfamily a, polypeptide 1)
- F13b (coagulation factor XIII B chain)
- Hsd17b7 (hydroxysteroid (17-beta) dehydrogenase 7)
- Hsd17b2 (hydroxysteroid (17-beta) dehydrogenase 2)
- Hsd17b1 (hydroxysteroid (17-beta) dehydrogenase 1)
- Hsd3b1 (hydroxy-delta-5-steroid dehydrogenase, 3 beta- and steroid delta-isomerase 1)
- Hsd3b5 (hydroxy-delta-5-steroid dehydrogenase, 3 beta- and steroid delta-isomerase 5)

Pathway: Steroid biosynthesis
Identifier: WP66
